circadian sleep/wake cycle, sleep
Bos taurus, Gene Ontology annotations

The part of the circadian sleep/wake cycle where the organism is asleep.

Identifier: GO:0050802
Parent terms: is a circadian sleep/wake cycle process; is a sleep
Aspect: biological process
Evidence codes: IEA electronic annotation; ISS sequence or structural similarity

Genes annotated directly (1):
- PLN (phospholamban): involved in, ISS; IEA
